Organism: Homo sapiens
Source: miEAA, NPInter mature

microRNAs (3):
- hsa-miR-129-5p
- hsa-miR-1298-5p
- hsa-miR-181b-3p

microRNA set: AC015849.19
